C19orf48P (Homo sapiens): relations recorded in curated interaction databases

C19orf48P interacts with BIRC6 (BioGRID) [PMID 33961781]; HNRNPH1 (BioGRID) [PMID 26760575]; KDM1B (BioGRID) [PMID 33961781]; UBR5 (BioGRID) [PMID 33961781].